# decreased fluid intake

Organism: Mus musculus
Source: Mouse Genome Informatics, Mammalian Phenotype annotations of single-gene genotypes

reduction in the total amount of fluid taken in over time when compared to the normal state

Genes whose perturbation gives this phenotype (25):
- Trpv4 (transient receptor potential cation channel, subfamily V, member 4): Trpv4<tm1Rck>/Trpv4<tm1Rck> PMID:14581612
- Arhgap17 (Rho GTPase activating protein 17): Arhgap17<Gt(RRN062)Byg>/Arhgap17<Gt(RRN062)Byg> PMID:27229483
- Phgdh (3-phosphoglycerate dehydrogenase): Phgdh<tm1b(KOMP)Wtsi>/Phgdh<+>
- Myc (Myc proto-oncogene, bHLH transcription factor): Myc<em1(IMPC)Kmpc>/Myc<+>
- Myh1 (myosin, heavy polypeptide 1, skeletal muscle, adult): Myh1<tm1Lnwd>/Myh1<tm1Lnwd> PMID:9382868
- Alkal2 (ALK and LTK ligand 2): Alkal2<tm1Schl>/Alkal2<tm1Schl> PMID:35412887
- Phospho1 (phosphatase, orphan 1): Phospho1<m1Jlm>/Phospho1<m1Jlm> PMID:20684022
- Bnc2 (basonuclin zinc finger protein 2): Bnc2<tm1b(KOMP)Wtsi>/Bnc2<+>
- Brs3 (bombesin-like receptor 3): Brs3<tm1Hoh>/Brs3<tm1Hoh> PMID:9367152
- Adm (adrenomedullin): Adm<tm1Hku>/Adm<+> PMID:14620929
- Drd2 (dopamine receptor D2): Drd2<tm1Ebo>/Drd2<tm1Ebo> PMID:7566118
- Gabra5 (gamma-aminobutyric acid type A receptor subunit alpha 5): Gabra5<tm1.1Uru>/Gabra5<tm1.1Uru> PMID:17638582
- Trpv1 (transient receptor potential cation channel, subfamily V, member 1): Trpv1<tm1Jul>/Trpv1<tm1Jul> PMID:16943565
- Hnf4g (hepatocyte nuclear factor 4, gamma): Hnf4g<tm1Dgen>/Hnf4g<tm1Dgen> PMID:16945327
- Aplnr (apelin receptor): Aplnr<tm1Dgen>/Aplnr<tm1Dgen> PMID:19578099
- Dnajc30 (DnaJ heat shock protein family (Hsp40) member C30): Dnajc30<tm1(KOMP)Vlcg>/Dnajc30<tm1(KOMP)Vlcg> PMID:30318146
- Trim37 (tripartite motif-containing 37): Trim37<Gt(RRO307)Byg>/Trim37<Gt(RRO307)Byg> PMID:27044324
- Cyp11b2 (cytochrome P450, family 11, subfamily b, polypeptide 2): Cyp11b2<tm2Hsk>/Cyp11b2<tm2Hsk> PMID:18039983
- Cisd2 (CDGSH iron sulfur domain 2): Cisd2<tm1Tfts>/Cisd2<tm1Tfts> PMID:19451219
- Trib2 (tribbles pseudokinase 2): Trib2<Tg(Thy1-Trh/APP*)2.1Ingm>/Trib2<Tg(Thy1-Trh/APP*)2.1Ingm> PMID:21900558
- Opn3 (opsin 3): Opn3<tm2b(EUCOMM)Wtsi>/Opn3<tm2b(EUCOMM)Wtsi> PMID:31968245
- Tm4sf5 (transmembrane 4 superfamily member 5): Tm4sf5<em1(IMPC)Kmpc>/Tm4sf5<em1(IMPC)Kmpc>
- Stub1 (STIP1 homology and U-Box containing protein 1): Stub1<tm1Cpat>/Stub1<tm1Cpat> PMID:29242247; Stub1<em1Schiz>/Stub1<em1Schiz> PMID:29242247
- Ptger1 (prostaglandin E receptor 1 (subtype EP1)): Ptger1<tm1Matb>/Ptger1<tm1Matb> PMID:17710229
- Mmp17 (matrix metallopeptidase 17): Mmp17<tm1Ski>/Mmp17<tm1Ski> PMID:21347258

Further genes annotated to more specific terms (14):
Aldh2, Cacna1b, Ccl2, Ccl3, Ccr2, Drd3, Gm41261, Gnas, Gria3, Grin1, Grm5, Mpdz, Slc18a2, tmgc55

Identifier: MP:0011942
Parent terms: is a abnormal fluid intake
Child terms with annotated genes: decreased alcohol consumption (15)
